Organism: Homo sapiens
Source: DisGeNET, curated associations
Class: Disease or Syndrome

Associated genes (12):
- CSF3 (colony stimulating factor 3): score 0.31; CTD; 1 papers
- NFE2L2 (NFE2 like bZIP transcription factor 2): score 0.31; CTD; 1 papers
- CCK (cholecystokinin): score 0.30; CTD; 1 papers
- ABCC2 (ATP binding cassette subfamily C member 2): score 0.30; CTD; 1 papers
- EDN1 (endothelin 1): score 0.30; CTD; 1 papers
- GAST (gastrin): score 0.30; CTD; 1 papers
- MTHFR (methylenetetrahydrofolate reductase): score 0.30; CTD; 1 papers
- MTR (5-methyltetrahydrofolate-homocysteine methyltransferase): score 0.30; CTD; 1 papers
- MYLK (myosin light chain kinase): score 0.30; CTD; 1 papers
- POMC (proopiomelanocortin): score 0.30; CTD; 1 papers
- KEAP1 (kelch like ECH associated protein 1): score 0.30; CTD; 1 papers
- CHD8 (chromodomain helicase DNA binding protein 8): score 0.30; CTD; 1 papers

Disease: Gastrointestinal Diseases
UMLS: C0017178
